Lewy body core
Mus musculus, Gene Ontology annotations

The center portion of a Lewy body. In Parkinson's disease, it contains a matted meshwork of filaments.

Identifier: GO:1990037
Parent terms: is a cellular anatomical structure; part of Lewy body
Aspect: cellular component
Evidence codes: IEA electronic annotation; ISO sequence orthology

Genes annotated directly (3):
- Atf4 (activating transcription factor 4): located in, IEA; ISO
- Fbxo7 (F-box protein 7): located in, IEA; ISO
- Herpud1 (homocysteine-inducible, endoplasmic reticulum stress-inducible, ubiquitin-like domain member 1): located in, IEA; ISO
